# GPC6

Organism: Homo sapiens
Source: miEAA, miRTarBase mature

microRNAs (6):
hsa-miR-548u, hsa-miR-483-5p, hsa-miR-7161-5p, hsa-miR-361-5p, hsa-miR-1279, hsa-miR-32-3p
